Organism: Drosophila melanogaster
Source: FlyEnrichr library GO Biological Process GeneRIF Predicted zscore
Set type: genes predicted for the term from their co-expression with genes already linked to it

Genes (53):
Arf1, Arp3, asrij, Atg6, ATP6AP2, boca, CaBP1, Catsup, Cdc42, Cdk5, CG7054, chic, CHMP2B, cpa, cpb, CycY, DCTN2-p50, drk, Eb1, eca, eIF3e, EndoGI, Gtpx, Jra, Manf,
MAPk-Ak2, Mo25, mTerf3, mys, parvin, Pp1-87B, Ppt1, Psn, Rab11, Rab6, Rac1, Rae1, Rho1, sau, Septin2, Shc, shrb, Snap29, spi, stck, Su(var)205, Syb, Taf10, trsn, tsr,
Vps2, wol, Xbp1

Set: muscle contraction (GO:0006936)
